extrinsic component of postsynaptic density membrane (GO:0099147)
Mus musculus, miEAA, GO Annotations indirect mature

microRNAs (14):
mmu-miR-223-3p, mmu-miR-19b-3p, mmu-miR-124-3p, mmu-miR-9-5p, mmu-miR-324-3p, mmu-miR-7b-5p, mmu-miR-26a-5p, mmu-miR-466d-5p, mmu-miR-15a-5p, mmu-miR-466i-5p, mmu-miR-297a-5p, mmu-miR-466k, mmu-miR-466l-5p, mmu-miR-22-5p
